Transcription factor: ZNF135 (zinc finger protein 135)
Species: Homo sapiens
Database: ChEA3 tissue library, innate immunity
Content: genes co-expressed with the factor in samples of this tissue

Co-expressed genes (300):
TSPYL3, ZNF248, BRD3, LRP2BP, SEMA4F, FAM78B, ZNF660, DNAI7, EXOC6, CLUHP3, PLEKHB1, MTA3, GCFC2, WDR35, SAMD15, ZNF239, RAB40A, EFHD1, RPL7AP26, PCDHAC2, FNDC9, GSTM2, FBXO2, ABCA11P, RP11-257K9.8,
AC130709.1, LMBR1, BMP3, RP11-74C1.2, EEF1DP4, SAXO6, POPDC1, HMGN1P35, DDX18P1, ALB, SNCB, RP11-117N2.2, RP4-809F18.1, RP3-465N24.5, SPECC1L, AC013399.3, SSX2, OR7E59P, NPM1P11, RP11-277I20.2, BNIP3P8, FCF1P1, RP11-301G19.2, RP11-288C17.1, RP11-325L12.5,
RP11-373N22.4, RP11-100G15.12, AC011431.1, OR7A19P, RP11-144C15.1, KATNBL1P3, AK4P2, PRSS29P, RP11-343C2.7, RP11-29O13.1, CHST4, RP11-91P24.3, PTTG1P1, OSGEPL1, ZNF560, RP11-835E18.4, HNRNPCP7, STMN1P1, PHB1P9, CCDC85C, IFT80, RPSAP74, RP11-277I20.3, PRKG2, CYP4A22,
RP11-701H24.9, RP4-631H13.6, FCRL1, SRSF9P1, RP11-111F5.5, AFP, RAD17P2, PHB1P3, LYPD8, JAKMIP3, KCNC2, AC233755.1, AIF1L, AC016549.1, SCB-64M4.1, RGS17, TUNAR, AGL, SUPT3H, HID1, ACYP1, SLC35E2A, MLIP, PCDHGA3, RP11-760D2.13,
DDHD2, SERBP1P3, ACAP1, KLC2, PAAF1, OR8S1, GRIPAP1, ARMC10P1, ALG9, NOXRED1, AGAP2, RPL12P44, SPSB4, GYPA, ETF1P2, RWDD4, ALOX12P1, FUT8, GPR26, CTC1, RPS15AP1, FAM161A, OLFML1, TMEM8B, CBX3P2,
HIRIP3, EPC1, HECTD4, RGS22, PPP1R12B, VPS13B, GTF2IRD2B, TEX13C, LANCL1, AC079199.2, KIRREL3, SHANK2, TRPM3, CALM2P2, CPLANE1, CNTNAP1, RP11-451F14.1, CCDC196, RP11-208P4.1, SLC22A10, MYLK4, CASC3, KRIT1, GNAZ, ADGRG5,
GOLGA6L1, PLCD4, OPN1SW, CFHR1, BCAN, PLEKHG4B, PRLHR, BEST3, MIDEAS, PATJ, CYFIP2, FBXW8, DOP1A, CHCHD3P3, TSGA13, SMYD4, FAM234B, RP11-823P9.3, SSX2B, CRKL, ZNF74, ZNF558, VPS52, STX7, CSTL1,
COBLL1, BBS1, APOC4, PCDHGB8P, RP1-308E4.1, CELSR3, USP48, ACTG1P9, AC068044.1, SCAI, UPK1B, SNTG1, HLTF, SPATA6, AFF3, ZNF658, RP4-682C21.2, SLC7A14, CREB1, KLF17, IFT81, ZNF772, IRAG2, ETNPPL, LNPK,
ZNF154, NAA40, ANKRD23, LDLRAD4, RIMKLA, ATXN10, OBSCN, USP11, ATP8A1, RPL30P11, RPS4XP2, CCDC120, BAZ2B, ASAP3, KLHDC2, NIFKP4, NIPSNAP1, ODAD2, DNAJC18, FAM30C, GRIK3, PLEKHH3, YPEL1, UNGP1, CSRP3,
RP1-228H13.1, CFAP20DC, CYP3A43, GAS1, JPH3, ZNF382, CCNJL, FUT5, ATL1, ZNF555, AP2B1, AIPL1, SLC25A41, FKBP9P1, DZIP3, FBXO21, NGLY1, ZNF329, PRKAR2B, USP46, ZNF549, HUNK, RPAIN, TAF6, LYRM9,
DENND5B, MAP1A, ACTG1P20, RAB2B, TMEM231, SENP7, CEP290, NUP133, B3GALT1, ZNF415, ACBD6, ADD1, MTCL2, RPGRIP1L, ZNF568, SAMD12, ZNF470, SEPTIN7, RABL2B, INKA1, RP11-23E10.4, SOX5, CNPY4, RP1-223H12.5, CSTPP1,
CLCC1, SETBP1, ENDOD1, RP11-383G6.4, DMD, CRYM, PTPRS, CSMD2, SNAPC3, FAM162A, GDF5-AS1, AKAP11, DMTF1, NSMCE3, DYNC2LI1, LRIG2, PCNX4, ZNF677, ACAD11, STK33, CLASP1, MDM4, TCF3, MYO16, PSPH
